L-alpha-amino Acid Transmembrane Transport (GO:1902475)
Homo sapiens, Enrichr library GO Biological Process 2026

Set type: genes annotated to a Gene Ontology biological process
Resource: http://www.geneontology.org/

Genes (40):
- ARL6IP5 (ARF like GTPase 6 interacting protein 5)
- CLN3 (CLN3 lysosomal/endosomal transmembrane protein, battenin)
- PRAF2 (PRA1 domain family member 2)
- SLC17A7 (solute carrier family 17 member 7)
- SLC17A8 (solute carrier family 17 member 8)
- SLC1A1 (solute carrier family 1 member 1)
- SLC1A2 (solute carrier family 1 member 2)
- SLC1A3 (solute carrier family 1 member 3)
- SLC1A4 (solute carrier family 1 member 4)
- SLC1A5 (solute carrier family 1 member 5)
- SLC1A6 (solute carrier family 1 member 6)
- SLC1A7 (solute carrier family 1 member 7)
- SLC22A2 (solute carrier family 22 member 2)
- SLC25A12 (solute carrier family 25 member 12)
- SLC25A13 (solute carrier family 25 member 13)
- SLC25A15 (solute carrier family 25 member 15)
- SLC25A18 (solute carrier family 25 member 18)
- SLC25A2 (solute carrier family 25 member 2)
- SLC25A22 (solute carrier family 25 member 22)
- SLC25A29 (solute carrier family 25 member 29)
- SLC36A4 (solute carrier family 36 member 4)
- SLC38A1 (solute carrier family 38 member 1)
- SLC38A2 (solute carrier family 38 member 2)
- SLC38A3 (solute carrier family 38 member 3)
- SLC38A5 (solute carrier family 38 member 5)
- SLC38A9 (solute carrier family 38 member 9)
- SLC3A2 (solute carrier family 3 member 2)
- SLC43A1 (solute carrier family 43 member 1)
- SLC47A1 (solute carrier family 47 member 1)
- SLC66A1 (solute carrier family 66 member 1)
- SLC6A20 (solute carrier family 6 member 20)
- SLC7A1 (solute carrier family 7 member 1)
- SLC7A11 (solute carrier family 7 member 11)
- SLC7A2 (solute carrier family 7 member 2)
- SLC7A3 (solute carrier family 7 member 3)
- SLC7A5 (solute carrier family 7 member 5)
- SLC7A6 (solute carrier family 7 member 6)
- SLC7A7 (solute carrier family 7 member 7)
- SLC7A8 (solute carrier family 7 member 8)
- TTYH1 (tweety family member 1)
